RNA-binding protein: ACIN1 (apoptotic chromatin condensation inducer 1) (part 2 of 2)
Species: Homo sapiens
Database: ENCORI (starBase) RBP targets from CLIP-seq

Bound RNAs, continued:
MICU1 MID1 MID1IP1 MIDEAS MIDN MIER1 MIER2 MIF MIGA1 MIMS1 MINK1 MIOS MIS18BP1 MISP MITF MKI67 MKLN1 MKNK2 MKRN2 MKRN3 MKX MLEC MLF2 MLH3 MLKL
MLLT1 MLLT10 MLLT6 MLX MLXIPL MMS22L MNAT1 MNX1 MON2 MORC2 MORF4L1 MORF4L2 MOV10 MPC2 MPHOSPH10 MPHOSPH6 MPHOSPH8 MPHOSPH9 MPP3 MPRIP MPZL1 MRFAP1 MRGBP MRI1 MRM2
MRPL10 MRPL12 MRPL20 MRPL21 MRPL24 MRPL3 MRPL32 MRPL33 MRPL34 MRPL38 MRPL47 MRPL53 MRPL9 MRPS10 MRPS15 MRPS18C MRPS21 MRPS25 MRPS28 MRPS30 MRPS33 MRPS34 MRPS5 MRRF MRS2
MRTFA MRTO4 MSH2 MSH6 MSI2 MSL1 MSL2 MSLN MSN MSRB3 MST1R MSTO1 MT-ATP6 MT-CO1 MT-CYB MT-ND1 MT-ND2 MT-ND4 MT-ND5 MTA1 MTA2 MTAP MTARC1 MTARC2 MTBP
MTCH1 MTCL1 MTDH MTERF4 MTF2 MTFMT MTG1 MTHFD1 MTHFD1L MTIF2 MTMR11 MTMR2 MTO1 MTOR MTPAP MTPN MTRNR2L1 MTRNR2L10 MTRNR2L12 MTRNR2L8 MTRR MTSS1 MUC1 MUC13 MUC16
MXD3 MYADM MYBBP1A MYBL1 MYBL2 MYC MYCBP2 MYH10 MYH13 MYH9 MYL12A MYL12B MYL6 MYL6B MYO10 MYO19 MYO1C MYO1E MYO5C MYO9B MYOF MYPN MYSM1 MZT2B N4BP2
N4BP2L2 NAA10 NAA15 NAA16 NAA25 NAA50 NAA60 NABP1 NACA NACC1 NACC2 NADK NADSYN1 NAE1 NAGA NAMPT NAP1L1 NAP1L4 NAPA NAPG NARS1 NARS2 NASP NAT10 NAT9
NAXE NBEAL2 NBL1 NBPF14 NBPF15 NBPF20 NBR1 NCAPD2 NCAPD3 NCAPG NCAPG2 NCAPH2 NCBP1 NCBP3 NCDN NCKAP1 NCKIPSD NCLN NCOA6 NCOA7 NCOR1 NCOR2 NCR3LG1 NCSTN NDC1
NDFIP2 NDOR1 NDUFA1 NDUFA10 NDUFA9 NDUFAF7 NDUFB2 NDUFB8 NDUFB9 NDUFC2 NDUFC2-KCTD14 NDUFS1 NDUFS6 NDUFS7 NDUFV1 NDUFV3 NEBL NECAB3 NEDD4L NEDD8 NEDD8-MDP1 NEFH NEK7 NEK9 NELFCD
NEMF NENF NES NEURL4 NEXN NF1 NFAT5 NFATC2IP NFATC3 NFE2L1 NFE2L2 NFIA NFIC NFIX NFKB1 NFKB2 NFKBIA NFKBIZ NFS1 NFXL1 NFYC NGDN NGRN NHSL1 NIBAN2
NID2 NIFK NIP7 NIPBL NIT2 NKTR NLK NLRP1 NMD3 NME1 NME1-NME2 NME2 NME3 NMT1 NNT NOB1 NOC2L NOC3L NOCT NOL10 NOL11 NOL6 NOL7 NOL8 NOL9
NOLC1 NOM1 NONO NOP14 NOP16 NOP2 NOP53 NOP56 NOP58 NOTCH1 NOTCH2 NPAS3 NPAT NPDC1 NPEPL1 NPEPPS NPHP3 NPHP3-ACAD11 NPHP4 NPIPB5 NPLOC4 NPM1 NPM3 NPR1 NPR3
NPRL2 NPRL3 NPTN NPTX1 NQO2 NR1D1 NR1H2 NR2C1 NR2C2 NR2C2AP NR2F1 NR2F2 NR3C1 NR4A1 NRAS NRBP1 NRDC NRIP1 NSA2 NSD1 NSD2 NSD3 NSMCE2 NSMCE4A NSMF
NSRP1 NSUN2 NSUN5 NT5C2 NT5C3A NT5DC2 NUAK2 NUBPL NUCB2 NUCKS1 NUCLEOLIN NUDC NUDCD3 NUDT5 NUF2 NUFIP2 NUMA1 NUMB NUP107 NUP133 NUP153 NUP155 NUP160 NUP188 NUP205
NUP210 NUP214 NUP42 NUP43 NUP50 NUP54 NUP62 NUP62CL NUP85 NUP88 NUP98 NUS1 NUSAP1 NVL NWD1 NXF1 NXN OAZ1 OBSCN OBSL1 OCIAD1 OCRL ODAD1 ODC1 ODF2
ODF2L ODR4 OFD1 OGA OGDH OGFR OGT OLA1 OLR1 ONECUT2 OPA1 OPLAH OPN3 OR9Q1 ORC1 ORC2 ORC3 ORC5 ORC6 ORMDL1 OSBP2 OSBPL1A OSBPL2 OSBPL3 OSBPL9
OSER1 OSGEP OSMR OST4 OTUB1 OTUD4 OTUD6B OTULIN OTULINL OVOL2 OXA1L OXCT1 OXNAD1 OXSR1 P2RY11 P3H2 P3H4 P4HB P4HTM PA2G4 PABIR2 PABPC1 PABPC3 PABPC4 PABPN1
PACS1 PACSIN2 PAF1 PAFAH1B1 PAFAH1B3 PAICS PAK1IP1 PALLD PALMD PALS1 PALS2 PAM PAN2 PAPOLA PAQR7 PARG PARK7 PARP1 PARP12 PARP16 PARP2 PARP6 PARPBP PATL1 PAWR
PAXBP1 PAXIP1 PAXX PBX1 PC PCBD2 PCBP1 PCBP2 PCDH11X PCDH11Y PCF11 PCGF1 PCID2 PCLAF PCM1 PCMT1 PCMTD1 PCNA PCNP PCNT PCNX3 PCSK6 PCSK7 PCSK9 PCYT1A
PDAP1 PDCD11 PDCD2L PDCD6 PDCD6-AHRR PDCD6IP PDE10A PDE3A PDE4D PDE5A PDE7B PDE8A PDHA1 PDHX PDIA3 PDIA4 PDIA5 PDIA6 PDK4 PDLIM5 PDLIM7 PDRG1 PDS5A PDS5B PDSS1
PDXK PDZD8 PEA15 PEAK1 PEBP1 PEDS1 PEDS1-UBE2V1 PEG10 PELP1 PERP PES1 PET100 PFAS PFDN2 PFDN4 PFDN5 PFKFB2 PFKFB3 PFKM PFKP PFN1 PFN2 PGAM5 PGGHG PGK1
PGLS PGM2L1 PGM3 PGP PGRMC2 PGS1 PHACTR1 PHACTR4 PHAF1 PHAX PHB1 PHB2 PHC3 PHETA1 PHF10 PHF12 PHF14 PHF2 PHF20 PHF3 PHF6 PHF8 PHIP PHKA1 PHKA2
PHKB PHKG2 PHLDA1 PHLDA3 PHLDB2 PHPT1 PHTF2 PHYKPL PI15 PI4K2A PIAS2 PIAS4 PIBF1 PICALM PID1 PIEZO1 PIEZO2 PIF1 PIGF PIGT PIGY PIK3C2A PIK3C2B PIK3C3 PIK3R2
PILRB PIM3 PIP5K1A PIR PITPNB PITRM1 PITX1 PJA2 PKD1 PKDCC PKM PKN2 PKN3 PKP3 PKP4 PLA2G12A PLA2G4A PLAC8 PLAGL2 PLAUR PLCB3 PLCD3 PLCG1 PLCG2 PLCL2
PLD1 PLD2 PLD3 PLD5P1 PLEC PLEKHA1 PLEKHA2 PLEKHA6 PLEKHA7 PLEKHA8 PLEKHB2 PLEKHG5 PLEKHH2 PLEKHH3 PLEKHJ1 PLK1 PLK2 PLOD1 PLOD3 PLP2 PLS3 PLXDC1 PLXNA1 PLXNA3 PLXNB1
PLXNB2 PMM2 PMP22 PMPCA PMPCB PMS2 PNISR PNKP PNN PNO1 PNP PNPLA3 PNPT1 PNRC2 PODXL POGK POGLUT3 POGZ POLA1 POLA2 POLD1 POLD2 POLD3 POLDIP2 POLE
POLE2 POLE3 POLG POLG2 POLL POLQ POLR1A POLR1B POLR1C POLR1E POLR1F POLR1G POLR2A POLR2B POLR2E POLR2H POLR3A POLR3C POLR3D POLR3E POLR3K POLRMT POM121 POM121C POMP
POMT2 PON2 POR POT1 POTEE POTEF PPA2 PPAN PPAN-P2RY11 PPARG PPARGC1A PPARGC1B PPAT PPDPF PPFIA1 PPHLN1 PPIA PPIB PPIC PPIE PPIF PPIG PPIH PPIL4 PPIP5K1
PPIP5K2 PPM1G PPME1 PPP1CB PPP1CC PPP1R12A PPP1R12C PPP1R13L PPP1R14B PPP1R15A PPP1R15B PPP1R16A PPP1R21 PPP1R37 PPP1R8 PPP1R9B PPP2CA PPP2CB PPP2R1A PPP2R1B PPP2R2A PPP2R2C PPP2R2D PPP2R3A PPP2R5B
PPP2R5C PPP2R5D PPP2R5E PPP3CB PPP4C PPP4R1 PPP4R2 PPP4R3A PPP4R3B PPP5C PPP6R1 PPP6R3 PPRC1 PRC1 PRCC PRDM2 PRDX1 PRDX2 PRDX3 PRDX6 PREB PRELID3B PREPL PRIM2 PRKAA1
PRKACB PRKAR1A PRKAR1B PRKAR2A PRKCA PRKCE PRKCI PRKCSH PRKD2 PRKD3 PRKDC PRKRA PRKRIP1 PRMT1 PRMT3 PRMT5 PRMT7 PRNP PRORP PRP4K PRPF18 PRPF19 PRPF3 PRPF38A PRPF38B
PRPF39 PRPF4 PRPF40A PRPF6 PRPF8 PRR13 PRR14L PRRC1 PRRC2C PRSS21 PRSS23 PSAP PSIP1 PSMA1 PSMA2 PSMA3 PSMA4 PSMA5 PSMA6 PSMA7 PSMB1 PSMB2 PSMB4 PSMB7 PSMC2
PSMC3 PSMC3IP PSMC4 PSMC5 PSMC6 PSMD1 PSMD11 PSMD12 PSMD13 PSMD14 PSMD2 PSMD3 PSMD4 PSMD6 PSMD7 PSMD8 PSME1 PSME2 PSME3 PSME3IP1 PSME4 PSPC1 PTBP1 PTBP2 PTCD1
PTCD3 PTCH2 PTEN PTGES PTGES3 PTGES3L-AARSD1 PTGS2 PTK2 PTK7 PTMA PTMS PTOV1 PTP4A1 PTP4A2 PTPA PTPDC1 PTPN11 PTPN12 PTPN13 PTPN18 PTPN2 PTPN23 PTPN4 PTPRF PTPRM
PTPRS PTTG1 PTTG1IP PUF60 PUM1 PUM2 PUM3 PURA PURB PUS1 PUS7 PVR PVRIG PWP1 PWWP2A PWWP2B PXDC1 PXN PYCR1 PYGL PYGO2 PYURF QARS1 QSER1 QSOX2
QTRT1 QTRT2 R3HDM1 R3HDM2 RAB10 RAB11B RAB12 RAB18 RAB1A RAB1B RAB24 RAB3GAP1 RAB3GAP2 RAB5C RAB5IF RAB6A RAB7A RAB8A RABEP1 RABGAP1L RABGEF1 RABGGTB RABL6 RAC1 RAC3
RACGAP1 RACK1 RAD1 RAD18 RAD21 RAD23A RAD23B RAD50 RAD51AP1 RAD51B RAD54L RAD54L2 RAD9A RADX RAE1 RAF1 RAI14 RALBP1 RALGAPA2 RALGAPB RALGPS2 RALY RAN RANBP1 RANBP17
RANBP2 RANGAP1 RAP1B RAP1GAP2 RAPGEF2 RAPGEF6 RARA RARS1 RARS2 RASAL2 RASGEF1A RASSF1 RAVER1 RAVER2 RBAK RBAK-RBAKDN RBBP4 RBBP6 RBBP7 RBBP8 RBCK1 RBIS RBL1 RBM10 RBM12
RBM12B RBM14-RBM4 RBM15 RBM17 RBM19 RBM25 RBM26 RBM27 RBM28 RBM3 RBM33 RBM39 RBM4 RBM41 RBM42 RBM47 RBM48 RBM4B RBM5 RBM6 RBM8A RBMS3 RBMX RBSN RC3H1
RC3H2 RCC1 RCC2 RCCD1 RCHY1 RCL1 RCN1 RCN3 RCOR1 RDH10 RDH11 RDX RECQL4 RECQL5 REEP5 RELCH RELT REPIN1 RER1 RERE REST RETREG2 REV1 REV3L REXO1
REXO2 REXO4 RFC1 RFC2 RFC3 RFC4 RFC5 RFLNA RFNG RFWD3 RFX2 RFX5 RGL3 RGPD5 RGPD6 RGS14 RHBDD3 RHEB RHOA RHOB RHOBTB3 RHOC RHOF RHOT2 RHPN1
RIC1 RICTOR RIF1 RILPL1 RIMKLB RINT1 RIOK1 RIOK3 RIPOR1 RLIM RMP64 RNASE11 RNASEH1 RNASEH2A RNASEH2C RNASEK RNASEK-C17orf49 RND3 RNF10 RNF121 RNF123 RNF126 RNF130 RNF145 RNF149
RNF167 RNF168 RNF169 RNF181 RNF20 RNF207 RNF213 RNF214 RNF216 RNF34 RNF4 RNF40 RNF44 RNFT1 RNGTT RNMT RNPC3 RNPS1 ROCK1 ROCK2 RP9 RPAP2 RPAP3 RPF2 RPL10
RPL10A RPL11 RPL12 RPL13 RPL13A RPL14 RPL15 RPL17 RPL17-C18orf32 RPL18 RPL18A RPL19 RPL21 RPL22 RPL22L1 RPL23 RPL23A RPL24 RPL26 RPL27 RPL27A RPL28 RPL29 RPL3 RPL30
RPL31 RPL32 RPL34 RPL35 RPL35A RPL36 RPL36AL RPL37 RPL37A RPL38 RPL39 RPL4 RPL41 RPL5 RPL6 RPL7 RPL7A RPL8 RPL9 RPLP0 RPLP1 RPLP2 RPN1 RPN2 RPP14
RPP38 RPRD1A RPRD1B RPRD2 RPS10 RPS10-NUDT3 RPS11 RPS12 RPS13 RPS14 RPS15 RPS15A RPS16 RPS17 RPS19 RPS2 RPS20 RPS21 RPS23 RPS24 RPS25 RPS27A RPS29 RPS3 RPS3A
RPS4X RPS5 RPS6 RPS6KA2 RPS6KC1 RPS6KL1 RPS7 RPS8 RPSA RPTOR RRBP1 RREB1 RRM2 RRP1 RRP12 RRP15 RRP1B RRP36 RRP7A RRP8 RRS1 RSBN1 RSBN1L RSF1 RSKR
RSL1D1 RSL24D1 RSRC2 RSRP1 RTEL1 RTEL1-TNFRSF6B RTF1 RTF2 RTL10 RTN3 RTN4 RTN4RL2 RTRAF RTTN RUBCNL RUFY1 RUFY3 RUNDC1 RUSC1 RUVBL2 RWDD1 RYK RYR2 S100A10 S100A11
S100A4 S100A6 S100PBP SAAL1 SACK1D SACK1H SACM1L SAE1 SAFB SAFB2 SAMD1 SAMD12 SANBR SAP130 SAP30BP SAPCD2 SAR1A SAR1B SARAF SARNP SARS1 SART1 SART3 SASS6 SAT1
SBDS SBF2 SBNO1 SBNO2 SCAF1 SCAF11 SCAF4 SCAF8 SCAMP1 SCAMP3 SCAP SCARB1 SCCPDH SCD SCFD1 SCFD2 SCLT1 SCLY SCMH1 SCML1 SCN7A SCRN2 SCYL1 SDAD1 SDC1
SDE2 SDF2L1 SDF4 SDHA SDHAF3 SDHB SEC11A SEC14L1 SEC16A SEC23A SEC24A SEC24D SEC31A SEC31B SEC61A1 SEC62 SEC63 SECISBP2 SECISBP2L SELENOF SELENOI SELENOS SEM1 SEMA3B SEMA3C
SEMA4B SEMA4C SENP1 SENP3 SENP3-EIF4A1 SENP6 SENP7 SEPTIN10 SEPTIN11 SEPTIN2 SEPTIN6 SEPTIN7 SEPTIN9 SERBP1 SERF2 SERINC1 SERINC2 SERINC3 SERPINB1 SERPINH1 SERTAD2 SET SETD1A SETD1B SETD2
SETD5 SETD6 SETDB1 SETX SF1 SF3A1 SF3A2 SF3A3 SF3B1 SF3B2 SF3B3 SF3B4 SF3B6 SFMBT1 SFMBT2 SFN SFPQ SFSWAP SFXN1 SFXN5 SGK1 SGK3 SGO1 SGPP1 SGSM3
SH2B1 SH2D3A SH2D4A SH3BGRL3 SH3BP4 SH3GLB2 SH3RF2 SHANK2 SHANK3 SHC1 SHCBP1L SHF SHOC2 SHPRH SHROOM3 SHTN1 SIGMAR1 SIK1 SIK1B SIK2 SIK3 SIN3B SKA2 SKAP2 SKI
SKIC3 SKP1 SKP2 SLBP SLC12A3 SLC12A6 SLC16A1 SLC16A3 SLC16A6 SLC19A1 SLC1A5 SLC20A1 SLC22A15 SLC22A4 SLC22A5 SLC25A1 SLC25A13 SLC25A16 SLC25A24 SLC25A25 SLC25A26 SLC25A3 SLC25A32 SLC25A36 SLC25A37
SLC25A39 SLC25A40 SLC25A43 SLC25A44 SLC25A45 SLC25A5 SLC26A3 SLC26A6 SLC27A4 SLC29A1 SLC29A2 SLC2A1 SLC2A3 SLC2A4RG SLC2A6 SLC30A6 SLC30A7 SLC30A9 SLC35A3 SLC35B3 SLC35D4 SLC35E3 SLC35F1 SLC35F3 SLC35F5
SLC37A3 SLC37A4 SLC38A1 SLC38A10 SLC38A2 SLC39A1 SLC39A10 SLC39A11 SLC39A14 SLC39A3 SLC39A8 SLC3A2 SLC43A3 SLC47A1 SLC4A1AP SLC4A2 SLC4A7 SLC5A6 SLC6A6 SLC6A8 SLC6A9 SLC71A1 SLC71A2 SLC75A1 SLC7A1
SLC7A2 SLC7A5 SLC7A6 SLCO1B3 SLCO1B3-SLCO1B7 SLCO4A1 SLCO5A1 SLF1 SLF2 SLIRP SLK SLMAP SLTM SLU7 SLX1A SLX1B SMAD2 SMAD3 SMAD4 SMAD6 SMARCA4 SMARCA5 SMARCAD1 SMARCC1 SMARCC2
SMARCD1 SMARCD3 SMARCE1 SMC1A SMC2 SMC3 SMC4 SMC5 SMC6 SMCHD1 SMG1 SMG5 SMG7 SMG9 SMIM14 SMNDC1 SMOC1 SMPD4 SMS SMTN SMURF1 SMYD3 SNAPC1 SNAPC3 SNAPC4
SNCA SND1 SNF8 SNRK SNRNP200 SNRNP35 SNRNP48 SNRNP70 SNRPA SNRPA1 SNRPB SNRPD1 SNRPD2 SNRPD3 SNRPF SNTG2 SNU13 SNX1 SNX12 SNX14 SNX16 SNX19 SNX2 SNX24 SNX5
SNX6 SOAT1 SOCS3 SOD1 SON SORBS2 SORCS2 SORT1 SOS1 SOX12 SOX4 SP3 SPACA6 SPAG5 SPAG9 SPATA13 SPATS2 SPATS2L SPCS1 SPCS2 SPCS3 SPDL1 SPDYA SPECC1 SPECC1L
SPECC1L-ADORA2A SPEN SPG7 SPIN1 SPINK13 SPINK5 SPOUT1 SPPL2B SPTAN1 SPTBN1 SPTSSA SPTY2D1 SQSTM1 SRCAP SREBF1 SREBF2 SREK1 SREK1IP1 SRFBP1 SRGAP1 SRGN SRM SRP14 SRP19 SRP54
SRP68 SRP72 SRPK1 SRPK2 SRPRA SRPRB SRRM1 SRRM2 SRRT SRSF1 SRSF10 SRSF11 SRSF2 SRSF3 SRSF4 SRSF5 SRSF6 SRSF7 SRSF9 SSB SSBP1 SSBP3 SSBP4 SSH3 SSR1
SSR2 SSR3 SSR4 SSRP1 SSU72 SSX2IP ST13 ST3GAL4 ST7 ST7L STAG1 STAG2 STAG3 STARD4 STARD7 STAT3 STAT5A STAT5B STAU1 STAU2 STC2 STEAP1B STIL STIM2 STIP1
STK17A STK24 STK25 STK26 STK3 STK38 STK4 STMN1 STMP1 STRAP STRIP1 STRIP2 STRN STRN4 STT3A STT3B STUB1 STX10 STX16 STX16-NPEPL1 STX1A STXBP3 STYX SUB1 SUCLA2
SUDS3 SUFU SUGP1 SUGP2 SUGT1 SUMO2 SUN1 SUPT16H SUPT5H SUPT6H SUPT7L SURF4 SURF6 SUZ12 SVIL SYAP1 SYCP2L SYMPK SYNCRIP SYNE1 SYNE2 SYPL1 SYS1-DBNDD2 SYVN1 SZT2
TACC1 TACC2 TACC3 TACO1 TAF1 TAF10 TAF11 TAF13 TAF15 TAF1B TAF1C TAF1D TAF2 TAF4 TAF7 TAGLN2 TALDO1 TANC2 TANGO6 TAOK1 TAOK2 TARBP1 TARDBP TARS1 TAS2R4
TASOR TASOR2 TASP1 TAX1BP1 TBC1D14 TBC1D2 TBC1D8 TBC1D9B TBCA TBL1X TBL1XR1 TBL3 TBX1 TCEAL1 TCEAL4 TCEAL9 TCERG1 TCF12 TCF20 TCF25 TCF3 TCF7L2 TCIM TCIRG1 TCOF1
TCP1 TCP10L TCTN3 TDG TDRD9 TEAD1 TECR TELO2 TENT4A TENT5A TEP1 TET1 TEX10 TEX14 TEX2 TEX264 TFAM TFAP2A TFDP1 TFG TFPI TFRC TGFB1 TGFBR3 TGFBRAP1
TGIF1 TGIF2-RAB5IF TGOLN2 TGS1 THADA THOC1 THOC2 THRAP3 THRB THSD8 THUMPD2 THUMPD3 TIA1 TIAL1 TICAM2 TICRR TIMM10B TIMM13 TIMM17A TIMM23 TIMM23B TIMM23B-AGAP6 TIMM44 TIMP1 TIPARP
TIPIN TKT TLE3 TLE5 TLK1 TLK2 TLN1 TM2D1 TM4SF1 TM9SF3 TM9SF4 TMBIM6 TMC7 TMCO1 TMED2 TMED3 TMED4 TMED5 TMED7 TMED7-TICAM2 TMED9 TMEM107 TMEM117 TMEM132A TMEM132B
TMEM138 TMEM14B TMEM161A TMEM165 TMEM18 TMEM181 TMEM184A TMEM184B TMEM185B TMEM209 TMEM214 TMEM222 TMEM243 TMEM245 TMEM248 TMEM259 TMEM33 TMEM41B TMEM43 TMEM59 TMEM63A TMEM87A TMF1 TMIGD3 TMOD3
TMPO TMSB10 TMSB4X TMUB1 TMX1 TMX2 TMX3 TNFAIP2 TNFAIP3 TNFAIP8 TNFRSF10A TNFRSF10B TNFRSF10D TNFRSF12A TNFRSF1A TNK1 TNPO1 TNPO2 TNPO3 TNRC18 TNRC6A TOB1 TOB2 TOE1 TOM1L1
TOMM20 TOMM40 TOMM6 TOMM70 TONSL TOP1 TOP2A TOP2B TOPBP1 TOPORS TOR1AIP1 TOR1AIP2 TOR4A TP53BP1 TP53BP2 TPCN1 TPCN2 TPD52 TPD52L2 TPI1 TPM2 TPM3 TPM4 TPP1 TPP2
TPR TPT1 TPTEP2-CSNK1E TPX2 TRA2A TRA2B TRABD TRABD2A TRAF2 TRAF3 TRAF4 TRAF7 TRAFD1 TRAK1 TRAM1 TRAP1 TRAPPC8 TRAPPC9 TRIM25 TRIM28 TRIM33 TRIM37 TRIM4 TRIM41 TRIM44
TRIM56 TRIM8 TRIO TRIP10 TRIP11 TRIP12 TRIP13 TRIP6 TRIR TRMT1 TRMT10B TRMT10C TRMT11 TRMT112 TRMT13 TRMT2A TRMT44 TRMT6 TRMT61B TRMU TROAP TRPC4AP TRPM7 TRRAP TSC1
TSC2 TSC22D1 TSC22D2 TSEN2 TSEN54 TSLIG1 TSLIG3A TSNAX TSNAX-DISC1 TSPAN13 TSPAN3 TSPAN31 TSPYL2 TSR1 TTC1 TTC14 TTC17 TTC19 TTC28 TTC3 TTC32 TTC33 TTC7A TTF2 TTI1
TTK TTL TTLL12 TTLL4 TUBA1A TUBA1B TUBA1C TUBA4A TUBB4B TUBB6 TUBG2 TUBGCP2 TUBGCP3 TUBGCP6 TUFM TUFT1 TUG1 TUT4 TUT7 TVP23C TVP23C-CDRT4 TWNK TXLNA TXLNG TXN
TXNDC11 TXNDC5 TXNIP TXNRD1 TYK2 TYMS U2AF1 U2AF2 U2SURP UAP1 UBA1 UBA2 UBA3 UBA5 UBA52 UBA6 UBAC1 UBAC2 UBALD1 UBAP2 UBAP2L UBB UBC UBE2B UBE2C
UBE2D2 UBE2D3 UBE2E1 UBE2E2 UBE2F-SCLY UBE2G2 UBE2H UBE2I UBE2J2 UBE2K UBE2O UBE2Q1 UBE2R2 UBE2S UBE2V1 UBE2V2 UBE2Z UBE3A UBE3C UBE4B UBFD1 UBN1 UBN2 UBQLN2 UBR3
UBR4 UBR5 UBTF UBXN1 UBXN11 UBXN4 UCHL3 UCHL5 UCK2 UCKL1 UFD1 UGCG UGDH UGGT1 UGGT2 UHMK1 UHRF1 UHRF2 UIMC1 ULK3 UNC93B1 UPF1 UPF2 UPF3A UPF3B
UPK3BL1 UPP2 UQCC1 UQCC5 UQCRB UQCRC2 UQCRH UQCRQ URB1 URI1 USF2 USO1 USP1 USP10 USP11 USP13 USP14 USP15 USP16 USP19 USP21 USP24 USP25 USP33 USP34
USP36 USP38 USP4 USP42 USP45 USP47 USP48 USP5 USP53 USP6NL USP7 USP8 USP9X UTP14A UTP14C UTP18 UTP20 UTP23 UTP25 UTP3 UTP4 UTP6 UXT VAC14 VAMP2
VAPA VASH2 VASP VAT1 VAV2 VCL VCP VDAC1 VDAC2 VEGFA VEZT VIM VIPR2 VIRMA VKORC1 VKORC1L1 VMP1 VPS11 VPS13A VPS13D VPS25 VPS26C VPS29 VPS35 VPS37A
VPS41 VPS45 VPS4B VPS50 VPS53 VPS54 VRK2 VTI1A VWA8 VWDE WAC WAPL WASHC4 WASL WBP11 WDFY1 WDHD1 WDPCP WDR1 WDR11 WDR25 WDR26 WDR27 WDR3 WDR33
WDR35 WDR36 WDR4 WDR43 WDR44 WDR5 WDR55 WDR59 WDR6 WDR62 WDR70 WDR73 WDR74 WDR75 WDR77 WDR82 WDR90 WEE1 WHAMM WIPF2 WIZ WNK1 WNK2 WRAP73 WRN
WSB1 WWC1 WWC2 WWP1 XIAP XPNPEP1 XPO1 XPO4 XPO5 XPO6 XPO7 XPOT XRCC2 XRCC4 XRCC5 XRCC6 XRN1 XRN2 YAF2 YARS1 YBX1 YBX2 YBX3 YDJC YES1
YIPF4 YIPF6 YKT6 YLPM1 YME1L1 YRDC YTHDC1 YTHDC2 YTHDF1 YTHDF2 YTHDF3 YWHAB YWHAE YWHAG YWHAH YWHAQ YWHAZ YY1 YY1AP1 ZBED5 ZBED6 ZBTB11 ZBTB20 ZBTB25 ZBTB35
ZBTB38 ZBTB7A ZBTB7B ZC3H11A ZC3H12A ZC3H13 ZC3H14 ZC3H15 ZC3H18 ZC3H4 ZC3H7B ZC3H8 ZC3HAV1 ZCCHC17 ZCCHC7 ZCCHC8 ZCRB1 ZDHHC11 ZDHHC11B ZDHHC21 ZDHHC5 ZDHHC6 ZDHHC7 ZDHHC8 ZFAND1
ZFC3H1 ZFHX3 ZFP36L1 ZFP36L2 ZFP64 ZFP82 ZFP91 ZFP91-CNTF ZFR ZFX ZFYVE27 ZFYVE28 ZGPAT ZGRF1 ZHX2 ZHX3 ZMAT2 ZMIZ2 ZMPSTE24 ZMYM1 ZMYM2 ZMYM4 ZNF106 ZNF107 ZNF142
ZNF146 ZNF148 ZNF157 ZNF189 ZNF195 ZNF202 ZNF207 ZNF212 ZNF217 ZNF224 ZNF234 ZNF239 ZNF248 ZNF276 ZNF277 ZNF281 ZNF282 ZNF292 ZNF3 ZNF300 ZNF317 ZNF320 ZNF326 ZNF335 ZNF33A
ZNF346 ZNF37A ZNF384 ZNF394 ZNF432 ZNF44 ZNF451 ZNF462 ZNF512 ZNF512B ZNF514 ZNF519 ZNF536 ZNF580 ZNF581 ZNF589 ZNF598 ZNF622 ZNF638 ZNF639 ZNF644 ZNF646 ZNF655 ZNF664 ZNF680
ZNF692 ZNF710 ZNF721 ZNF724 ZNF738 ZNF740 ZNF746 ZNF775 ZNF780B ZNF786 ZNF79 ZNF800 ZNF804A ZNF83 ZNF830 ZNF865 ZNFX1 ZNG1A ZNG1B ZNHIT6 ZNRF2 ZRANB2 ZSCAN12 ZSCAN25 ZSWIM6
ZSWIM8 ZWINT ZYG11A ZYX ZZEF1 ZZZ3
